prenyltransferase activity
Escherichia coli K-12, Gene Ontology annotations

Catalysis of the transfer of a prenyl group from one compound (donor) to another (acceptor).

Identifier: GO:0004659
Parent terms: is a transferase activity, transferring alkyl or aryl (other than methyl) groups
Child terms with annotated genes: 4-hydroxybenzoate polyprenyltransferase activity (1); protoheme IX farnesyltransferase activity (1); 1,4-dihydroxy-2-naphthoate polyprenyltransferase activity (1); flavin prenyltransferase activity (1); prenyl diphosphate synthase activity (3)
Aspect: molecular function
Evidence codes: IBA biological aspect of ancestor; IDA direct assay; IEA electronic annotation

Genes annotated directly (2):
- ispA (geranyl diphosphate/farnesyl diphosphate synthase): enables, IEA; IBA
- ispB (all-trans-octaprenyl-diphosphate synthase): enables, IDA PMID:11825609; IEA; IBA

Genes annotated directly: enables, IEA (4):
ispU, menA, ubiA, ubiX

Further genes annotated to more specific terms (1):
cyoE
